# PMC5093089-NIHMS753191-supplement-Supplemental Table 5.xlsx-GeneList-NT Down

Organism: Homo sapiens
Source: Enrichr library Rummagene signatures
Set type: gene sets mined from supplementary tables of open-access papers
Resource: https://rummagene.com/

Labelled down (82):
BBOX1, ADORA2B, AKR1B15, CERS6, AKR1C3, SLC16A5, LY6D, AKR1C2, OTOP3, CTDSPL, PTGS1, ALDH3A1, SLC25A42, RAPGEFL1, AKR1B10, OLFML2A, IL20RA, CCDC3, PLCD3, KRT1, NCS1, GCLC, COL5A2, CDR2L, FAT2,
S100A14, COBLL1, KCTD3, HES2, LFNG, AKR1C4, FGD3, JAG2, FRMD4A, RHOBTB3, AVPI1, GRHL2, HSPA4L, SNAI2, CERS4, RAB40AL, PLXDC2, SUSD4, DST, SYTL1, CEBPA, MAP6D1, ECI2, GJB6, RAB40A,
GPNMB, LAMB1, PRODH, AUTS2, KRT5, WNT3A, SCARB1, BCL11B, NAB1, NOTCH3, TPD52L1, SSBP2, SLC7A8, EEF2K, ANK3, RAB40B, ALDH3B1, CMBL, MYB, SMOC2, TLN2, CA12, EDAR, VAV3, SDC1,
GPX3, ARID5B, ZNF750, SLC2A1, AKR1C1, VIPR1, GPD1L

Study: PMC5093089
